microRNA set: negative regulation of cellular response to transforming growth factor beta stimulus (GO:1903845)
Species: Homo sapiens
Database: miEAA, GO Annotations mature

microRNAs (1):
hsa-miR-29b-3p
